Organism: Rattus norvegicus
Source: Gene Ontology annotations
Aspect: biological process
Evidence codes: IBA biological aspect of ancestor; IEA electronic annotation; ISO sequence orthology; ISS sequence or structural similarity

Genes annotated directly (7):
- Nek8 (NIMA-related kinase 8): involved in, IBA; IEA; ISO
- Wwc3 (WWC family member 3): involved in, IBA
- Nf2 (NF2, moesin-ezrin-radixin like (MERLIN) tumor suppressor): involved in, IBA; ISO
- Nuak2 (NUAK family kinase 2): involved in, ISS; ISO
- Mob3b (MOB kinase activator 3B): involved in, ISO
- Wwc2 (WW and C2 domain containing 2): involved in, IBA
- Wwc1 (WW and C2 domain containing 1): involved in, ISO

Further genes annotated to more specific terms (36):
Sox11, Shank2, Stk4, Strip2, Wtip, Vcp, Tial1, Ptpn21, Map2k3, Dlg5, Sike1, Strip1, Slmap, Coro7, Ptpn14, Sirt1, Strn4, Limd1, Aars1, Mark3, Arrdc3, Stk3, Mob4, Sfn, Cit,
Ppp2ca, Yap1, Ywhae, Map4k4, Ajuba, Mapk14, Ppp2r1a, Prpf4b, Vgll4, Src, Strn3

GO term: regulation of hippo signaling
Any process that modulates the frequency, rate or extent of hippo signaling.
Identifier: GO:0035330
Synonyms: regulation of hippo signaling pathway
Parent terms: is a regulation of intracellular signal transduction
Regulates: regulates hippo signaling
Child terms with annotated genes: negative regulation of hippo signaling (26); positive regulation of hippo signaling (14)
